microRNA set: mir-3130
Species: Homo sapiens
Database: miEAA, miRBase Family precursor

microRNAs (2):
- hsa-mir-3130-1
- hsa-mir-3130-2
